# Papilloma

Organism: Homo sapiens
Source: Harmonizome dataset HuGE Navigator Gene-Phenotype Associations
Set type: phenotype
Association: gene-phenotype associations by automated GWAS curation
Measurement: genetic association by text-mining

A cell type benign neoplam that is composed_of epithelial tissue on papillae of vascularized connective tissue. (Human Disease Ontology, DOID_2615)

Genes (26):
AKT1 FGFR2 HLA-A HLA-B HLA-C HLA-DQA1 HLA-DQB1 HLA-DRB1 KIR2DL1 KIR2DL2 KIR2DL3 KIR2DL4 KIR2DL5A KIR2DP1 KIR2DS1 KIR2DS2 KIR2DS3 KIR2DS4 KIR2DS5 KIR3DL1 KIR3DL2 KIR3DL3 KIR3DS1 KRAS PIK3CA
TMC6
